Organism: Homo sapiens
Source: Enrichr library DisGeNET
Set type: genes associated with a disease
Resource: https://www.disgenet.org

Genes (41):
SEPTIN5, AGPAT3, APOD, APP, ATXN1, CRYAB, CSTB, EPO, FTH1, FTL, GDNF, GPX3, GSR, GSTM1, GSTM2, GSTM4, GSTM5, GSTO1, HCRT, HMOX1, IDO1, IL6, INA, KYNU, LRRK2,
MAPT, MGST1, NGF, NGFR, PANK2, PDE8B, PKD2, PSEN1, SELENOP, SERPINA1, SIRT1, SNCA, SOD2, SPTAN1, TTC19, VIM

Gene set: Degenerative Diseases, Central Nervous System
